# centronuclear myopathy

Organism: Saccharomyces cerevisiae S288C
Source: Alliance of Genome Resources disease annotations
Evidence codes: IEA electronic annotation

A congenital structural myopathy characterized by abnormally located nuclei in skeletal muscle cells. The nuclei are located in the center of the cell, instead of their normal location at the periphery.

Associated genes (1):
- YMR1 (phosphatidylinositol-3-phosphatase YMR1): implicated via orthology, IEA based on Mtm1 (Mmu), mtm-1 (Cel), mtm-6 (Cel), mtm-9 (Cel)

Further genes annotated to more specific terms (4):
RVS167 ERV1 VPS1 RVS161

Identifier: DOID:14717
Synonyms: centronuclear myopathies; MTM1; myotubular myopathies; myotubular myopathy; myotubular myopathy 1
Parent terms: is a congenital structural myopathy
Child terms with annotated genes: autosomal recessive centronuclear myopathy (3); autosomal dominant centronuclear myopathy (1); centronuclear myopathy X-linked (1)
